# Dcaf10

Organism: Mus musculus
Source: miEAA, miRTarBase mature

microRNAs (11):
- mmu-miR-568
- mmu-miR-3097-3p
- mmu-miR-1199-5p
- mmu-miR-329-3p
- mmu-miR-717
- mmu-miR-1927
- mmu-miR-1933-3p
- mmu-miR-362-3p
- mmu-miR-7a-5p
- mmu-miR-1960
- mmu-miR-7b-5p
